Organism: Bos taurus
Source: Gene Ontology annotations
Aspect: molecular function
Evidence codes: IBA biological aspect of ancestor; IDA direct assay; IEA electronic annotation; ISS sequence or structural similarity

Genes annotated directly (5):
- B4GALT1 (beta-1,4-galactosyltransferase 1): enables, ISS
- CDK5R1 (cyclin dependent kinase 5 regulatory subunit 1): enables, IDA (occurs in brain) PMID:17491008
- DNAI7 (dynein axonemal intermediate chain 7): enables, ISS; IBA
- SPAST (spastin): enables, ISS; IEA
- TBCD (tubulin folding cofactor D): enables, IDA PMID:20740604; IEA; IBA

Genes annotated directly: enables, IEA (20):
- ARL8B (ADP ribosylation factor like GTPase 8B)
- BCAS3 (BCAS3 microtubule associated cell migration factor)
- CCT5 (chaperonin containing TCP1 subunit 5)
- DLEC1 (DLEC1 cilia and flagella associated protein)
- EML4 (EMAP like 4)
- GABARAP (GABA type A receptor-associated protein)
- GJA1 (gap junction protein alpha 1)
- GJB6 (gap junction protein beta 6)
- HDAC6 (histone deacetylase 6)
- HTT (huntingtin)
- IFT74 (intraflagellar transport 74)
- LRPPRC (leucine rich pentatricopeptide repeat containing)
- MAP1S (microtubule associated protein 1S)
- NDEL1 (nudE neurodevelopment protein 1 like 1)
- PACRG (parkin coregulated)
- PDCD5 (programmed cell death 5)
- RANBP10 (RAN binding protein 10)
- TAOK1 (TAO kinase 1)
- TBCA (tubulin folding cofactor A)
- UXT (ubiquitously expressed prefoldin like chaperone)

Shown not to apply (1):
- CDK5R1 : enables, IDA PMID:17491008

GO term: beta-tubulin binding
Binding to the microtubule constituent protein beta-tubulin.
Identifier: GO:0048487
Synonyms: beta tubulin binding
Parent terms: is a tubulin binding
